Organism: Mus musculus
Source: Mouse Genome Informatics, Mammalian Phenotype annotations of single-gene genotypes

Genes whose perturbation gives this phenotype (2):
- Ikzf1 (IKAROS family zinc finger 1): Ikzf1<plstc>/Ikzf1<plstc> PMID:12871645; Ikzf1<tm2Kge>/Ikzf1<tm2Kge> PMID:8986714
- Tcf3 (transcription factor 3): Tcf3<tm2Cmu>/Tcf3<tm2Cmu> PMID:16365147

Phenotype: absent pro-B cells
absence of the progenitor cells of the B cell lineage, with some lineage specific activity such as early stages of recombination of B cell receptor genes, but are not yet fully committed to the B cell lineage until the expression of PAX5 occurs
Identifier: MP:0008187
Parent terms: is a decreased pro-B cell number
